low-density lipoprotein particle (GO:0034362)
Mus musculus, miEAA, GO Annotations indirect mature

microRNAs (15):
mmu-miR-135a-5p, mmu-miR-1912-3p, mmu-miR-3470b, mmu-miR-466l-3p, mmu-miR-16-5p, mmu-miR-122-5p, mmu-miR-3081-3p, mmu-miR-541-5p, mmu-miR-668-3p, mmu-miR-20a-5p, mmu-miR-17-5p, mmu-miR-15a-5p, mmu-miR-200b-3p, mmu-miR-106a-5p, mmu-miR-669f-3p
